Organism: Homo sapiens
Source: ChEA3 tissue library, colon
Content: genes co-expressed with the factor in samples of this tissue

Co-expressed genes (300):
HOXD8, RBAK-RBAKDN, FXYD6-FXYD2, FABP4, IRX6, RP11-15K19.2, ZNF833P, CTD-2026G22.1, AC002985.3, CCDC178, INMT-MINDY4, CIDEA, RP11-40G16.1, ANGPTL5, RP11-497J7.2, PNLIPRP3, CDC27P2, RP11-169K16.8, SLN, SFTPD, ASIP, RP3-369A17.6, CASTOR1, SMIM43, MAP7D1,
PSD, OLFM3, DHX40P1, CCDC181, CASQ1, TNNT3, GKAP1, DRC1, COX7A1, CHURC1-FNTB, DRC11, MTCL3, CTD-2616J11.11, CES1P1, PRPH, NRG2, RAP1A, SLC5A7, MYL2, FMO2, THPO, MARCHF10, CTSF, TCEA2, CTD-2510F5.6,
HFM1, RASGEF1C, CD5L, TTLL1, SCN4A, CD81, RP11-434D12.1, ARHGEF25, PPP1R14A, MSANTD3-TMEFF1, TRIM63, CATSPER3, GYPA, GARIN1B, YBX3, PCGF2, DUSP26, C7, CYP4B1, VIT, CCM2L, RALBP1, AQP7P2, CDO1, AQP7P3,
VPS37D, CHST10, KRABD1, RALYL, SYN1, ART5, BEND5, MYOT, EVC2, S100A6, NYAP1, ZFP91-CNTF, LDB2, MYL6, PKIG, GALNT15, ARPC4-TTLL3, ZFYVE21, NSMCE1, FAM229B, FAM13C, DLGAP3, KIF17, MYL6B, CFAP61,
DRP2, PDE1A, CCDC102A, ALKAL2, PPP1R3F, F8, MTUS2, CTNNA2, ELFN1, NRXN2, FHL1, TOR1AIP1, LIMCH1, SPAG7, PTPRN, LEPR, ANO2, ZKSCAN7, C1orf54, CTF1, HOXD4, AQP7P4, RAB3IL1, WASHC3, CRISPLD1,
KIF3C, GALNT11, C20orf204, RP11-641A6.5, MPL, AP2M1, KLHDC9, GRIK5, LOXHD1, LAMB2, PTPRA, EBF3, DIRC3, RAMP1, TENM3, BST2, AC009336.19, SNTA1, USP48, HTRA1, KIF7, CCDC136, FAM184A, PLAAT5, ESRRAP2,
HDX, PDE2A, THSD7B, ZNF205, SUMO1P4, PHF24, SMIM26, TAC1, SMAD1, RPS16, RAPGEF4, GLIS2, GSTM5, EGFL7, TCF7L1, KLHDC1, KIAA1614, ABCC8, SNRPD2, SNHG28, WASF1, PELI3, ABCB7, ENOX1, SEPTIN5,
UROD, CALD1, MARK4, WWTR1, SAXO4, CTNS, P3H3, GAP43, AC008074.1, MTA3, ADGRB3, ZNF423, SLC29A1, ZFP69, KCNIP3, CAVIN2, ZNF222, DYDC1, RP11-343C2.11, RBM19, CASC3, SOBP, ATP2B2, DCP1B, NRAP,
DCTN2, SYN2, TMEM255A, DIPK1B, DBN1, ATP2A1, MNAT1, RP11-793H13.10, RADIL, PTH1R, ZMAT2, LARP7, SLC9B2, GRIN2C, ZFP1, GMPR, INTS10, ABCA3, SHANK3, SLC35F1, EFS, CCDC154, BEX1, TLE6, REEP2,
TDRD3, RP11-507K12.1, EIF2B3, PGAM2, LIX1L, JAKMIP1, NRN1, HYI, GRIK3, HS3ST2, CCNA1, VAT1, SFRP4, FANCE, TRAV8-2, CELF6, NPR1, ANP32B, ZNF133, ZDHHC1, KANK3, CAMLG, GALNT18, EBF4, CIZ1,
SASH1, UFSP2, PPP1R12C, KEAP1, LAYN, CGNL1, SNCG, ODAM, CFAP36, ZNF362, KRABD3, NAE1, INTS9, TSPAN18, SH3BP5, NDUFV2, BAG2, FGD5, ZNF521, GID4, VIP, PKIA, SELENON, MAP4K4, GEM,
AC093724.2, SV2A, FGFR1, ZBTB32, SLC26A10P, SEC62, NID1, KCNJ8, ZBTB47, TTBK1, EIF2B4, EGFLAM, DCLK2, TMEM151A, GRIP2, ABCA8, UPF2, FAM171A2, DNAJC6, THSD1, ZNF846, LRRC23, USP13, QKI, TMEM39B

Transcription factor: HOXD3 (homeobox D3)
